microRNA set: S-adenosylmethionine-homocysteine S-methyltransferase activity (GO:0008898)
Species: Mus musculus
Database: miEAA, GO Annotations indirect mature

microRNAs (3):
- mmu-miR-128-3p
- mmu-miR-1192
- mmu-miR-495-3p
